# Infra-orbital fold

Organism: Homo sapiens
Source: Human Phenotype Ontology gene annotations

Elevated ridge(s) of skin starting well below the medial aspect of the lower lid that curves gradually upward toward and/or across the nasal bridge.

Genes with this phenotype in their diseases (3):
- HS2ST1 (heparan sulfate 2-O-sulfotransferase 1): neurofacioskeletal syndrome with or without renal agenesis (OMIM:619194, 1/4)
- RIN2 (Ras and Rab interactor 2): RIN2 syndrome (ORPHA:217335, very frequent)
- YARS1 (tyrosyl-tRNA synthetase 1): neurologic, endocrine, and pancreatic disease, multisystem, infantile-onset 2 (OMIM:619418, 1/2)

Identifier: HP:0011232
Synonyms: Infraorbital fold
Parent terms: is a Abnormality of the periorbital region
